Gene list: Regulation of Neurotransmitter Secretion (GO:0046928)
Species: Homo sapiens
Database: Enrichr library GO Biological Process 2026
Set type: genes annotated to a Gene Ontology biological process
Resource: http://www.geneontology.org/

Genes (45):
- BAIAP3 (BAI1 associated protein 3)
- BGLAP (bone gamma-carboxyglutamate protein)
- CAMK2A (calcium/calmodulin dependent protein kinase II alpha)
- CASK (calcium/calmodulin dependent serine protein kinase)
- CHRNA3 (cholinergic receptor nicotinic alpha 3 subunit)
- CHRNB4 (cholinergic receptor nicotinic beta 4 subunit)
- DTNBP1 (dystrobrevin binding protein 1)
- DYSF (dysferlin)
- FER1L5 (fer-1 like family member 5)
- FMR1 (fragile X messenger ribonucleoprotein 1)
- GGCX (gamma-glutamyl carboxylase)
- GPER1 (G protein-coupled estrogen receptor 1)
- GPR158 (G protein-coupled receptor 158)
- HCRT (hypocretin neuropeptide precursor)
- KCNMB4 (potassium calcium-activated channel subfamily M regulatory beta subunit 4)
- LRRK2 (leucine rich repeat kinase 2)
- MCTP1 (multiple C2 and transmembrane domain containing 1)
- MCTP2 (multiple C2 and transmembrane domain containing 2)
- MEF2C (myocyte enhancer factor 2C)
- MICU3 (mitochondrial calcium uptake 3)
- MYOF (myoferlin)
- OTOF (otoferlin)
- PNKD (PNKD metallo-beta-lactamase domain containing)
- PREPL (prolyl endopeptidase like)
- RAB5A (RAB5A, member RAS oncogene family)
- RIMS1 (regulating synaptic membrane exocytosis 1)
- RIMS2 (regulating synaptic membrane exocytosis 2)
- RIMS3 (regulating synaptic membrane exocytosis 3)
- RIMS4 (regulating synaptic membrane exocytosis 4)
- SEPTIN5 (septin 5)
- SLC30A1 (solute carrier family 30 member 1)
- SLC38A2 (solute carrier family 38 member 2)
- SNCAIP (synuclein alpha interacting protein)
- STX1B (syntaxin 1B)
- SV2B (synaptic vesicle glycoprotein 2B)
- SV2C (synaptic vesicle glycoprotein 2C)
- SYN1 (synapsin I)
- SYT1 (synaptotagmin 1)
- SYT11 (synaptotagmin 11)
- SYT13 (synaptotagmin 13)
- SYT2 (synaptotagmin 2)
- SYT5 (synaptotagmin 5)
- SYT8 (synaptotagmin 8)
- TSPOAP1 (TSPO associated protein 1)
- VPS18 (VPS18 core subunit of CORVET and HOPS complexes)
